Organism: Homo sapiens
Source: ChEA3 tissue library, fibroblast
Content: genes co-expressed with the factor in samples of this tissue

Co-expressed genes (300):
ZNF660, HAVCR2, H2AZP3, PABIR3, INKA2, GCNA, AIPL1, LCTL, RP11-6J24.3, CTXND1, GAL3ST1, YPEL1, RP11-753C18.8, CHST9, RP11-488C13.1, RP11-483G21.3, KCNJ11, GRAMD4P3, CH507-9B2.9, HDAC6, KARS1P3, ZNF611, SHE, RPL26P37, ART3,
CBX4, RP11-176H8.3, RABL2B, HSFY2, DDX51, SPATA31A7, GNL2, KRTAP9-6, CHCHD5, RTP1, MRPL49P1, KCTD18, LAT2, MTF1, CCDC62, AC009967.3, ZNF962P, TRIM63, HCAR1, AC016582.2, RPL21P106, PRSS27, NCKAP5, RP11-77H9.1, GPRASP3,
AP000347.2, STX7, RP13-104F24.3, PDILT, RP11-451M19.2, SLC13A1, RP11-162A23.5, KDM2B, TREML2, TMPRSS3, HTR7P1, ZNF431, ASB11, ZNF554, ZNF347, KHDC1, NPAT, RP11-796G6.1, TNFRSF13B, AACS, MSH5, VPS33B, LRRC25, BCL2L14, C2orf15,
SLC35A3, ELOCP33, IMP4, MYO18A, KLHL35, PTPN3, MPV17L, FRG2, FRMPD1, CA1, CTD-2542C24.2, GINS4, RP11-731J8.1, OSGEP, SIRPB2, AC136616.1, WFDC8, BCLAF3, ACBD7, TSEN54, THNSL1, RPL24P2, DIPK2B, CREG2, PACSIN3,
RP11-566K19.12, AC016712.1, NWD1, IAPP, ZNF724, HBG2, PANO1, SLC35G5, RPAIN, HSPD1P6, CACNB3, MS4A7, RPL15P2, PAQR6, CDK19, LRRC37A17P, SAC3D1, DNAJC5G, ZNF763, ZCCHC9, CYP1A2, GRIK1, AUNIP, VKORC1L1, CD96,
HAP1, LY6G5B, NOM1, CCDC198, RPL21P126, HMGB1P39, BCL2L11, ZNF283, CLDN16, NIPAL1, NMUR1, ACAP1, FBXL8, RP11-270M14.1, TERF1P5, EBPL, NCOR1, ALDH2, CYTH4, POLR2J2, AC025335.1, RP11-209M4.1, MPIG6B, GP5, EXOC3L2,
KANSL1L, SVOP, ODAPH, RBM20, MOCOS, ZNF70, F2RL3, PCDH12, MUC21, CCDC38, ZNF8, BOLL, RDH13, CASQ2, MKRN2OS, HOGA1, AC092933.4, AGBL4, DCDC1, LRRC57, USP9YP3, PSTPIP2, YAF2, RPL29P25, UGT2B11,
TMEM44, TTLL2, EXOC8, CMBL, RPS23P6, USP13, LIX1, NT5DC3, RP11-492M23.2, IMMP1L, NOTO, AC110926.4, DENND5B, SLC25A16, TMPRSS12, SLAMF6, GTF3C4, LSM11, MINDY2, UGT1A1, AP1G1, KLHL25, G6PC2, MAEL, ZIK1P1,
RP11-382D8.5, CEP126, ZKSCAN1, PSMD10P2, CTC-559E9.6, USF3, PLA2G2D, HCN1, AC005154.7, RETREG2, FKBP2, GFPT1, ZNF844, RNF125, ACP7, PKD1L2, KCNG4, BEND7, E2F3P2, UEVLD, ZNF585B, SLC6A16, ERBIN, ZNF451, USP29,
ZFP14, UBR1, NAIF1, DDO, ZMYM6, CYP4F3, ZFP82, SLC4A1AP, BST1, FTLP3, AC022210.2, RHOBTB3, PHKB, DDX43, SMIM14, LACTB, APOBEC3A, ZNF101, WDPCP, FBXW12, LNX2, SLC30A8, AC005752.10, PDSS2, ZNF674,
CDC20B, FDXACB1, NADK2, CLHC1, ARHGAP33, ZNF275, VRK3, P3H4, ZNF599, CLN3, SMAD2, CMC4, DNASE1L3, CPLANE1, APPBP2, ENPP3, LHFPL5, DST, GNLY, AP1S3, GLYATL2, POLQ, PRELID3A, PAAF1, FRYL,
RBSN, CDH17, NBEAL1, LRRN2, APAF1, ZBTB8B, VSIG1, GP1BB, MLIP, ZBTB38, VENTXP4, ATL3, SPRING1, SLF2, RP1-228H13.1, CR1, RAB42, ZNF543, CATSPERG, PIP5K1B, ZFX, ZNF418, KIAA0232, TAOK1, TRPS1

Transcription factor: ZNF148 (zinc finger protein 148)
